# spermatogenic failure 95

Organism: Homo sapiens
Source: Alliance of Genome Resources disease annotations
Evidence codes: IAGP association of genotype and phenotype

A spermatogenic failure characterized by multiple morphologic abnormalities of the sperm flagella and markedly reduced progressive sperm motility that has material basis in homozygous mutation in the CFAP57 gene on chromosome 1p34.2.

Associated genes (1):
- CFAP57 (cilia and flagella associated protein 57): implicated, IAGP

Identifier: DOID:0070594
Synonyms: CFAP57-RELATED DISORDER; SPGF95
Parent terms: is a autosomal recessive disease; is a spermatogenic failure
